# Anoxemia

Organism: Homo sapiens
Source: DisGeNET, curated associations
Class: Sign or Symptom

Associated genes (33):
- ACADVL (acyl-CoA dehydrogenase very long chain): score 0.30; CTD; 1 papers
- ACTB (actin beta): score 0.30; CTD; 1 papers
- ADK (adenosine kinase): score 0.30; CTD; 1 papers
- AHCY (adenosylhomocysteinase): score 0.30; CTD; 1 papers
- ALDOB (aldolase, fructose-bisphosphate B): score 0.30; CTD; 1 papers
- APOA1 (apolipoprotein A1): score 0.30; CTD; 1 papers
- ATF4 (activating transcription factor 4): score 0.30; CTD; 1 papers
- ATP5F1B (ATP synthase F1 subunit beta): score 0.30; CTD; 1 papers
- BDNF (brain derived neurotrophic factor): score 0.30; CTD; 1 papers
- CA9 (carbonic anhydrase 9): score 0.30; CTD; 1 papers
- CPA2 (carboxypeptidase A2): score 0.30; CTD; 1 papers
- CS (citrate synthase): score 0.30; CTD; 1 papers
- CTRB1 (chymotrypsinogen B1): score 0.30; CTD; 1 papers
- SARDH (sarcosine dehydrogenase): score 0.30; CTD; 1 papers
- EGR1 (early growth response 1): score 0.30; CTD; 1 papers
- ESD (esterase D): score 0.30; CTD; 1 papers
- GAPDH (glyceraldehyde-3-phosphate dehydrogenase): score 0.30; CTD; 1 papers
- GNAS (GNAS complex locus): score 0.30; CTD; 1 papers
- MPO (myeloperoxidase): score 0.30; CTD; 1 papers
- NME1 (NME/NM23 nucleoside diphosphate kinase 1): score 0.30; CTD; 1 papers
- NOS1 (nitric oxide synthase 1): score 0.30; CTD; 1 papers
- NOS3 (nitric oxide synthase 3): score 0.30; CTD; 1 papers
- NPPA (natriuretic peptide A): score 0.30; CTD; 1 papers
- PCK2 (phosphoenolpyruvate carboxykinase 2, mitochondrial): score 0.30; CTD; 1 papers
- PDYN (prodynorphin): score 0.30; CTD; 1 papers
- PLAT (plasminogen activator, tissue type): score 0.30; CTD; 1 papers
- POMC (proopiomelanocortin): score 0.30; CTD; 2 papers
- RPS2 (ribosomal protein S2): score 0.30; CTD; 1 papers
- RPS14 (ribosomal protein S14): score 0.30; CTD; 1 papers
- SOD2 (superoxide dismutase 2): score 0.30; CTD; 2 papers
- TFPI (tissue factor pathway inhibitor): score 0.30; CTD; 1 papers
- TKT (transketolase): score 0.30; CTD; 1 papers
- ALDH1L1 (aldehyde dehydrogenase 1 family member L1): score 0.30; CTD; 1 papers

UMLS: C0003129
